# PMC7844278-41598 2021 82221 MOESM4 ESM.xlsx-Terms With Genes Up All three-Unnamed 6

Organism: Homo sapiens
Source: Enrichr library Rummagene signatures
Set type: gene sets mined from supplementary tables of open-access papers
Resource: https://rummagene.com/

Labelled up (179):
AFAP1, AFAP1L1, AKAP12, ALDH1A3, AMIGO2, ANKLE2, ANXA3, ARHGEF2, ARHGEF28, ASS1, ATF4, B4GALT1, BATF2, BCAR3, BCL2A1, BIRC3, BMAL2, BPGM, BTG1, BTG3, C1QTNF1, C1R, C1S, C3, CCL20,
CDC42EP2, CDCP1, CFB, CHST11, CLDN1, CMTM3, COL4A1, CSF1, CSF2, CSF3, CSGALNACT1, CXCL1, CXCL2, CXCL3, CXCL5, CXCL6, CYLD, DAB2, DNAH17, DRAM1, DTX3L, DUSP1, DUSP5, EBI3, EFNA1,
EIF5A2, ERN1, ETS1, FEZ1, FGD6, FLNB, FNDC3B, FOSL1, FST, G0S2, GAB2, GAB4, GBP1, GBP2, GBP3, GCH1, GRB10, GTPBP2, HBEGF, ICAM1, IER3, IFI44, IFIH1, IFIT3, IFNGR1,
IFNGR2, IL1A, IL1B, IL23A, IL6, INHBA, IRAK2, IRF1, IRF9, ITGA5, JAG1, KYNU, LAMB3, LAMC2, LAMP3, LCN2, LGALSL, LIF, LIPH, LTB, MAFF, MTHFD1L, MYPN, N4BP1, N4BP3,
NCF2, NCOA7, NFKB1, NFKB2, NFKBIA, NFKBIZ, NKX3-1, NLRP1, NRCAM, NTN4, OSMR, PARP12, PARP14, PARP9, PDGFB, PDZK1IP1, PEAR1, PLA2G4C, PLAU, PLAUR, PLSCR1, PPP1R15A, PRDM1, PTGS2, RBMS2,
RELB, RHBDL2, RHOF, RIGI, RNF41, SAMD4A, SAMD9L, SAT1, SDC4, SEMA7A, SERPINA3, SERPINB1, SERPINB2, SLC11A2, SLC25A37, SLC5A5, SLC7A1, SLC9A8, SLFN5, SMAD3, SMOX, SMURF1, SOCS3, SOD2, SP100,
SPTBN1, STAT5A, SYNGR3, TGFA, TLR2, TNFAIP2, TNFAIP3, TNFRSF10A, TNFRSF10B, TNFRSF10C, TNFRSF10D, TNIP1, TRIM25, TRIO, TUFT1, TYMP, UBC, UBE2L6, ULBP1, ULBP2, ULBP3, UPP1, VAV1, VEGFA, WTAP,
XDH, YEATS2, ZC3H12C, ZSWIM4

Study: PMC7844278
